Relations of Homo sapiens RASL12 in curated interaction databases, through Pathway Commons

RASL12 interacts with ACVR1 (BIND/HPRD) [PMID 15761153]; ANLN (BioGRID) [PMID 31586073]; APP (BioGRID) [PMID 21832049]; ARHGEF17 (IntAct/BioGRID) [PMID 26186194, 28514442, 33961781]; BMPR1B (BIND/HPRD) [PMID 15761153]; CLK1 (BioGRID) [PMID 26167880]; FHL2 (IntAct/BioGRID) [PMID 26186194, 28514442, 32296183, 33961781]; FHL3 (IntAct/BioGRID) [PMID 32296183]; HNF4A (BIND) [PMID 14988562]; KIF14 (BioGRID) [PMID 31586073]; KIF20A (BioGRID) [PMID 31586073]; RAP1GDS1 (BioGRID) [PMID 33961781]; SMAD1 (BIND/HPRD) [PMID 15761153]; SMAD2 (BIND/HPRD) [PMID 15761153]; SMAD3 (BIND/HPRD) [PMID 15761153]; SMAD4 (BIND/HPRD) [PMID 15761153]; SMURF2 (BIND/HPRD) [PMID 15761153]; TGFBR1 (BIND/HPRD) [PMID 15761153].